# MY-5445

Organism: Homo sapiens
Source: Probes & Drugs

Targets (19):
- PDE5A (phosphodiesterase 5A): biochemical pActivity 5.98
- PDE1A (phosphodiesterase 1A): biochemical pActivity 5.02
- CYP1A2 (cytochrome P450 family 1 subfamily A member 2): biochemical pActivity 5.9
- CYP2D6 (cytochrome P450 family 2 subfamily D member 6 (gene/pseudogene)): biochemical pActivity 5.7
- KDM4E (lysine demethylase 4E): biochemical pActivity 4.95
- CYP2C19 (cytochrome P450 family 2 subfamily C member 19): biochemical pActivity 6.1
- LEF: biochemical pActivity 5.4
- HSD17B10 (hydroxysteroid 17-beta dehydrogenase 10): biochemical pActivity 4.5
- PDE1C (phosphodiesterase 1C): biochemical pActivity 5.02
- PDE1B (phosphodiesterase 1B): biochemical pActivity 5.02
- CYP2C9 (cytochrome P450 family 2 subfamily C member 9): biochemical pActivity 5.4
- CYP3A4 (cytochrome P450 family 3 subfamily A member 4): biochemical pActivity 5.1
- MAPT (microtubule associated protein tau): biochemical pActivity 5.05
- PDE3A (phosphodiesterase 3A): biochemical pActivity 4.8
- PDE3B (phosphodiesterase 3B): biochemical pActivity 4.8
- HPGD (15-hydroxyprostaglandin dehydrogenase): biochemical pActivity 4.5
- ALDH1A1 (aldehyde dehydrogenase 1 family member A1): biochemical pActivity 4.95
- ALOX15 (arachidonate 15-lipoxygenase): biochemical pActivity 5.1
- PDE4A (phosphodiesterase 4A): biochemical pActivity 4.43
